Phenotype: Upslanted palpebral fissure (part 1 of 2)
Species: Homo sapiens
Database: Human Phenotype Ontology gene annotations
Description: The palpebral fissure inclination is more than two standard deviations above the mean for age (objective); or, the inclination of the palpebral fissure is greater than typical for age.
Identifier: HP:0000582
Synonyms: Mongoloid slant; Upslanting palpebral fissures; Upward slanted palpebral fissures; Upward slanting of palpebral fissures; Upward slanting of the opening between the eyelids; Upward slanting palpebral fissures
Parent terms: is a Slanting of the palpebral fissure

Genes with this phenotype in their diseases (362):
- ABL1 (ABL proto-oncogene 1, non-receptor tyrosine kinase): congenital heart defects and skeletal malformations syndrome (OMIM:617602, 1/6)
- ACBD6 (acyl-CoA binding domain containing 6): neurodevelopmental disorder with progressive movement abnormalities (OMIM:620785, 20/37)
- ACTB (actin beta): ACTB-associated syndromic thrombocytopenia (OMIM:620475, 2/6)
- ADAMTS3: hennekam lymphangiectasia-lymphedema syndrome 3 (OMIM:618154, 1/2)
- ADAMTSL2: geleophysic dysplasia 1 (OMIM:231050)
- ADARB1: neurodevelopmental disorder with hypotonia, microcephaly, and seizures (OMIM:618862, 1/4)
- ADAT3: intellectual disability-strabismus syndrome (OMIM:615286); Intellectual disability-strabismus syndrome (ORPHA:363528, frequent)
- ADNP: ADNP-related multiple congenital anomalies - intellectual disability - autism spectrum disorder (OMIM:615873, 2/10)
- AGO2: Lessel-Kreienkamp syndrome (OMIM:619149, 6/21)
- AGR2: respiratory infections, recurrent, and failure to thrive with or without diarrhea (OMIM:620233, 1/13)
- AHDC1: AHDC1-related intellectual disability-obstructive sleep apnea-mild dysmorphism syndrome (ORPHA:412069, occasional); AHDC1-related intellectual disability - obstructive sleep apnea - mild dysmorphism syndrome (OMIM:615829, 14/40)
- ALG2: congenital disorder of glycosylation, type Ii (OMIM:607906, 1/3)
- ALX4: Frontonasal dysplasia-alopecia-genital anomalies syndrome (ORPHA:228390, very frequent); frontonasal dysplasia with alopecia and genital anomaly (OMIM:613451)
- ANK1: 8p11.2 deletion syndrome (ORPHA:251066, occasional)
- ANKLE2 (ankyrin repeat and LEM domain containing 2): Autosomal recessive primary microcephaly (ORPHA:2512, very frequent)
- ANKRD11: 16q24.3 microdeletion syndrome (ORPHA:261250, occasional)
- ANKRD17: Chopra-Amiel-Gordon syndrome (OMIM:619504, 3/24)
- AP1S1: MEDNIK syndrome (OMIM:609313, 3/4)
- AP3B1: Hermansky-Pudlak syndrome 2 (OMIM:608233)
- ARID1B: 6q25.2q25.3 microdeletion syndrome (ORPHA:251056, occasional)
- ARVCF: 22q11.2 deletion syndrome (ORPHA:567, very frequent)
- ASPM: microcephaly 5, primary, autosomal recessive (OMIM:608716, 1/1); Autosomal recessive primary microcephaly (ORPHA:2512, very frequent)
- ASXL1 (ASXL transcriptional regulator 1): Bohring-Opitz syndrome (OMIM:605039, 4/7)
- ASXL3: Bainbridge-Ropers syndrome (OMIM:615485, 1/1); Bainbridge-Ropers syndrome (ORPHA:352577, occasional)
- ATAD3A: Ocular anomalies-axonal neuropathy-developmental delay syndrome (ORPHA:496790, occasional); Harel-Yoon syndrome (OMIM:617183, 1/8)
- ATRX (ATRX chromatin remodeler): intellectual disability-hypotonic facies syndrome, X-linked, 1 (OMIM:309580)
- ATXN7L3: Harel-Tora neurodevelopmental syndrome (OMIM:621377, 1/9)
- AUTS2: Autism spectrum disorder due to AUTS2 deficiency (ORPHA:352490, occasional); autism spectrum disorder due to AUTS2 deficiency (OMIM:615834, 4/23)
- B3GLCT: Peters plus syndrome (OMIM:261540, 17/49); Peters plus syndrome (ORPHA:709, frequent)
- BCL11B: immunodeficiency 49 (OMIM:617237)
- BICRA: Coffin-Siris syndrome 12 (OMIM:619325, 2/12)
- BLTP1 (bridge-like lipid transfer protein family member 1): Alkuraya-Kucinskas syndrome (OMIM:617822)
- BORCS8: neurodegeneration, infantile-onset, with optic atrophy and brain abnormalities (OMIM:620987, 2/5)
- BPTF: neurodevelopmental disorder with dysmorphic facies and distal limb anomalies (OMIM:617755, 2/10)
- BRCA1: Fanconi anemia (ORPHA:84, occasional); Fanconi anemia, complementation group S (OMIM:617883)
- BRCA2: Fanconi anemia (ORPHA:84, occasional)
- BRIP1: Fanconi anemia (ORPHA:84, occasional)
- BUB1B (BUB1 mitotic checkpoint serine/threonine kinase B): mosaic variegated aneuploidy syndrome 1 (OMIM:257300)
- C2CD3: Orofaciodigital syndrome type 14 (ORPHA:434179, frequent); orofaciodigital syndrome type 14 (OMIM:615948, 1/1)
- CACHD1: Davis-Wells syndrome (OMIM:621566, 1/6)
- CACNA1G: spinocerebellar ataxia 42, early-onset, severe, with neurodevelopmental deficits (OMIM:618087, 1/4)
- CASP2: intellectual developmental disorder, autosomal recessive 80, with variant lissencephaly (OMIM:620653, 1/3)
- CCDC22: Ritscher-Schinzel syndrome 2 (OMIM:300963, 2/2)
- CCDC32: cardiofacioneurodevelopmental syndrome (OMIM:619123, 1/2)
- CD96 (CD96 molecule): C syndrome (OMIM:211750); C syndrome (ORPHA:1308, very frequent)
- CDC42 (cell division cycle 42): Takenouchi-Kosaki syndrome (OMIM:616737); Takenouchi-Kosaki syndrome (ORPHA:487796, occasional)
- CDC42BPB: Chilton-Okur-Chung neurodevelopmental syndrome (OMIM:619841, 1/14)
- CDK13: congenital heart defects, dysmorphic facial features, and intellectual developmental disorder (OMIM:617360, 5/7)
- CDK5RAP2: Autosomal recessive primary microcephaly (ORPHA:2512, very frequent)
- CDK6: Autosomal recessive primary microcephaly (ORPHA:2512, very frequent)
- CENPE: Autosomal recessive primary microcephaly (ORPHA:2512, very frequent)
- CEP135: Autosomal recessive primary microcephaly (ORPHA:2512, very frequent)
- CEP152: Autosomal recessive primary microcephaly (ORPHA:2512, very frequent)
- CEP295: Seckel syndrome 11 (OMIM:620767, 1/4)
- CERT1: intellectual disability, autosomal dominant 34 (OMIM:616351, 1/3)
- CHAMP1: neurodevelopmental disorder with hypotonia, impaired language, and dysmorphic features (OMIM:616579, 3/5)
- CHASERR: neurodevelopmental disorder with dysmorphic facies, absent speech and ambulation, and brain abnormalities (OMIM:621012, 1/1)
- CHD4: Sifrim-Hitz-Weiss syndrome (OMIM:617159)
- CHD5: parenti-mignot neurodevelopmental syndrome (OMIM:619873, 3/16)
- CIT (citron rho-interacting serine/threonine kinase): Autosomal recessive primary microcephaly (ORPHA:2512, very frequent)
- CLTC: intellectual developmental disorder, autosomal dominant 56 (OMIM:617854)
- CNOT2: intellectual developmental disorder with nasal speech, dysmorphic facies, and variable skeletal anomalies (OMIM:618608, 3/3)
- CNOT3: intellectual developmental disorder with speech delay, autism, and dysmorphic facies (OMIM:618672, 2/16)
- CNTNAP2: cortical dysplasia-focal epilepsy syndrome (OMIM:610042, 2/43)
- COG1: COG1-congenital disorder of glycosylation (OMIM:611209, 1/1)
- COG7: COG7-congenital disorder of glycosylation (OMIM:608779)
- COG8: COG8-congenital disorder of glycosylation (OMIM:611182, 1/4)
- COL3A1: polymicrogyria with or without vascular-type Ehlers-Danlos syndrome (OMIM:618343, 1/1)
- COMT: 22q11.2 deletion syndrome (ORPHA:567, very frequent)
- COPB1: Baralle-Macken syndrome (OMIM:619255, 2/2)
- COPB2: Autosomal recessive primary microcephaly (ORPHA:2512, very frequent)
- CPAP: Autosomal recessive primary microcephaly (ORPHA:2512, very frequent)
- CREBBP: Menke-Hennekam syndrome 1 (OMIM:618332, 14/24)
- CTCF: CTCF-related neurodevelopmental disorder (OMIM:615502, 5/46)
- CTU2: microcephaly, facial dysmorphism, renal agenesis, and ambiguous genitalia syndrome (OMIM:618142)
- DDB1: White-Kernohan syndrome (OMIM:619426, 1/8)
- DEAF1: intellectual disability, autosomal dominant 24 (OMIM:615828, 1/4)
- DHCR7 (7-dehydrocholesterol reductase): Smith-Lemli-Opitz syndrome (ORPHA:818, occasional)
- DHX9: intellectual developmental disorder, autosomal dominant 75 (OMIM:620988, 1/1)
- DLG3: intellectual developmental disorder, X-linked 90 (OMIM:300850, 3/8)
- DLX4: orofacial cleft 15 (OMIM:616788, 1/2)
- DONSON: microcephaly, short stature, and limb abnormalities (OMIM:617604, 3/29)
- DOT1L: Nil-Deshwar neurodevelopmental syndrome (OMIM:621265, 1/9)
- DPH5: neurodevelopmental disorder with short stature, prominent forehead, and feeding difficulties (OMIM:620070, 2/5)
- DPYD: 1p21.3 microdeletion syndrome (ORPHA:293948, frequent)
- DVL1: autosomal dominant Robinow syndrome 2 (OMIM:616331, 3/11); autosomal dominant Robinow syndrome 1 (OMIM:180700); Autosomal dominant Robinow syndrome (ORPHA:3107, frequent)
- DVL3: Autosomal dominant Robinow syndrome (ORPHA:3107, frequent); autosomal dominant Robinow syndrome 3 (OMIM:616894, 3/4)
- DYNC1I2: neurodevelopmental disorder with microcephaly and structural brain anomalies (OMIM:618492, 3/3)
- DYRK1A: DYRK1A-related intellectual disability syndrome due to 21q22.13q22.2 microdeletion (ORPHA:268261, occasional)
- EBF3: hypotonia, ataxia, and delayed development syndrome (OMIM:617330, 3/18); Distal deletion 10q syndrome (ORPHA:96148, occasional)
- EBP: MEND syndrome (OMIM:300960, 1/1); MEND syndrome (ORPHA:401973, frequent)
- EFTUD2: mandibulofacial dysostosis-microcephaly syndrome (OMIM:610536); Mandibulofacial dysostosis-microcephaly syndrome (ORPHA:79113, very frequent)
- EHMT1: Kleefstra syndrome 1 (OMIM:610253, frequent)
- EIF2AK3: Wolcott-Rallison syndrome (OMIM:226980)
- EIF4A2: neurodevelopmental disorder with hypotonia and speech delay, with or without seizures (OMIM:620455, 1/1)
- ELFN1: Dursun-Ozgul neurodevelopmental syndrome (OMIM:621344, 2/2)
- EP300: Menke-Hennekam Syndrome 2 (OMIM:618333, 2/2)
- ERCC4: Fanconi anemia (ORPHA:84, occasional)
- ERI1: spondyloepimetaphyseal dysplasia, Guo-Campeau type (OMIM:620663, 2/2)
- ESAM: neurodevelopmental disorder with intracranial hemorrhage, seizures, and spasticity (OMIM:620371, 3/3)
- EXOC2: neurodevelopmental disorder with dysmorphic facies and cerebellar hypoplasia (OMIM:619306, 2/3)
- EXOSC2: retinitis pigmentosa-hearing loss-premature aging-short stature-facial dysmorphism syndrome (OMIM:617763, 1/3)
- EXTL3: immunoskeletal dysplasia with neurodevelopmental abnormalities (OMIM:617425, 2/6)
- FAAP100 (FA core complex associated protein 100): Fanconi anemia (ORPHA:84, occasional)
- FAM177A1: neurodevelopmental disorder with white matter abnormalities and gait disturbance (OMIM:621152, 1/5)
- FANCA: Fanconi anemia (ORPHA:84, occasional)
- FANCB: Fanconi anemia (ORPHA:84, occasional)
- FANCC: Fanconi anemia (ORPHA:84, occasional)
- FANCD2: Fanconi anemia (ORPHA:84, occasional)
- FANCE: Fanconi anemia (ORPHA:84, occasional)
- FANCF: Fanconi anemia (ORPHA:84, occasional)
- FANCG: Fanconi anemia (ORPHA:84, occasional)
- FANCI: Fanconi anemia (ORPHA:84, occasional)
- FANCL: Fanconi anemia complementation group L (OMIM:614083, 1/3); Fanconi anemia (ORPHA:84, occasional)
- FANCM: Fanconi anemia (ORPHA:84, occasional)
- FBXO31: intellectual developmental disorder, autosomal recessive 45 (OMIM:615979, 1/5)
- FGFR1: Trigonocephaly 1 (OMIM:190440, 1/1)
- FGFR2 (fibroblast growth factor receptor 2): Familial scaphocephaly syndrome, McGillivray type (ORPHA:168624, occasional)
- FIG4 (FIG4 phosphoinositide 5-phosphatase): Yunis-Varon syndrome (OMIM:216340, 1/1); Yunis-Varon syndrome (ORPHA:3472, frequent)
- FLNA: terminal osseous dysplasia-pigmentary defects syndrome (OMIM:300244, 2/4)
- FRYL: Pan-Chung-Bellen syndrome (OMIM:621049, 3/3)
- FZD2: Autosomal dominant Robinow syndrome (ORPHA:3107, frequent)
- GAD1: developmental and epileptic encephalopathy 89 (OMIM:619124, 1/11)
- GATA4: 8p23.1 microdeletion syndrome (ORPHA:251071, occasional)
- GATAD2B: Severe intellectual disability-poor language-strabismus-grimacing face-long fingers syndrome (ORPHA:363686, occasional)
- GJA1: Oculodentodigital dysplasia (ORPHA:2710, occasional)
- GJA5: chromosome 1q21.1 deletion syndrome (OMIM:612474, 2/21)
- GJA8 (gap junction protein alpha 8): chromosome 1q21.1 deletion syndrome (OMIM:612474, 2/21)
- GNB2: neurodevelopmental disorder with hypotonia and dysmorphic facies (OMIM:619503, 1/12)
- GON4L: Li-Takada-Miyake syndrome (OMIM:621212, 1/3)
- GP1BB: 22q11.2 deletion syndrome (ORPHA:567, very frequent)
- GTF3C3: neurodevelopmental disorder with dysmorphic facies, brain anomalies, and seizures (OMIM:621201, 4/14)
- GTPBP2: Jaberi-Elahi syndrome (OMIM:617988, 3/3)
- H3-3A: Bryant-Li-Bhoj neurodevelopmental syndrome 1 (OMIM:619720, 4/33)
- H4C11: Tessadori-van Haaften neurodevelopmental syndrome 2 (OMIM:619759, 1/1)
- H4C3: Tessadori-van Haaften neurodevelopmental syndrome 1 (OMIM:619758, 3/3)
- H4C5: Tessadori-Van Haaften neurodevelopmental syndrome 3 (OMIM:619950, 1/17)
- HBB: Beta-thalassemia major (ORPHA:231214, occasional); Unstable beta globin chain variant disease (ORPHA:231226, very rare)
- HDAC4: 2q37 microdeletion syndrome (OMIM:600430, 4/6); 2q37 microdeletion syndrome (ORPHA:1001, frequent)
- HECTD4: neurodevelopmental disorder with seizures, spasticity, and complete or partial agenesis of the corpus callosum (OMIM:620250, 1/7)
- HERC1: macrocephaly, dysmorphic facies, and psychomotor retardation (OMIM:617011); Megalencephaly-severe kyphoscoliosis-overgrowth syndrome (ORPHA:457359, frequent)
- HERC2: Prader-Willi syndrome (OMIM:176270, occasional)
- HHAT: chondrodysplasia-pseudohermaphroditism syndrome (OMIM:600092, 4/4)
- HIRA: 22q11.2 deletion syndrome (ORPHA:567, very frequent)
- HIVEP2 (HIVEP zinc finger 2): intellectual developmental disorder, autosomal dominant 43 (OMIM:616977, 1/3)
- HNRNPR: neurodevelopmental disorder with dysmorphic facies and skeletal and brain abnormalities (OMIM:620073, 3/4)
- HNRNPU: 1q44 microdeletion syndrome (ORPHA:238769, frequent)
- HS2ST1: neurofacioskeletal syndrome with or without renal agenesis (OMIM:619194, 3/4)
- HSD17B4: d-bifunctional protein deficiency (OMIM:261515, 1/2)
- HUWE1: intellectual developmental disorder, X-linked, syndromic, Turner type (OMIM:309590)
- IFT140: short-rib thoracic dysplasia 9 with or without polydactyly (OMIM:266920, 1/1)
- IFT56 (intraflagellar transport 56): biliary, renal, neurologic, and skeletal syndrome (OMIM:619534, 1/6)
- IFT57: orofaciodigital syndrome 18 (OMIM:617927)
- IGF1R: growth delay due to insulin-like growth factor I resistance (OMIM:270450)
- IL1RAPL1: intellectual developmental disorder, X-linked 21 (OMIM:300143)
- ITPR1 (inositol 1,4,5-trisphosphate receptor type 1): spinocerebellar ataxia type 29 (OMIM:117360, 1/1)
- JAG1: Alagille syndrome due to a JAG1 point mutation (OMIM:118450)
- JARID2: developmental delay with variable intellectual disability and dysmorphic facies (OMIM:620098, 2/16)
- JMJD1C: 22q11.2 deletion syndrome (ORPHA:567, very frequent)
- KANSL1: Koolen-de Vries syndrome (OMIM:610443, 15/22)
- KAT8: Li-Ghorbani-Weisz-Hubshman syndrome (OMIM:618974, 1/9)
- KDM2B: neurodevelopmental disorder with congenital cardiac defects and variable renal and ocular abnormalities (OMIM:621474, 2/8)
- KDM4B: intellectual developmental disorder, autosomal dominant 65 (OMIM:619320, 1/9)
- KDM5C: intellectual developmental disorder, X-linked, syndromic, Claes-Jensen type (OMIM:300534, 1/20)
- KIF11: Microcephaly-chorioretinopathy-lymphedema syndrome (ORPHA:2526, occasional); microcephaly with or without chorioretinopathy, lymphedema, or impaired intellectual development (OMIM:152950, occasional)
- KIF14: Autosomal recessive primary microcephaly (ORPHA:2512, very frequent)
- KLHL20: neurodevelopmental disorder with early-onset seizures, facial dysmorphism, and behavioral abnormalities (OMIM:621390, 2/15)
- KNL1: Autosomal recessive primary microcephaly (ORPHA:2512, very frequent)
- LIG4: LIG4 syndrome (ORPHA:99812, frequent); DNA ligase IV deficiency (OMIM:606593, 1/1)
- LMBRD2: developmental delay with variable neurologic and brain abnormalities (OMIM:619694, 1/10)
- LMNB1: microcephaly 26, primary, autosomal dominant (OMIM:619179, 1/7)
- LRRC8C: telangiectasia, impaired intellectual development, microcephaly, metaphyseal dysplasia, eye abnormalities, and short stature (OMIM:621056, 1/2)
- MAD2L2: Fanconi anemia (ORPHA:84, occasional)
- MAF: Aymé-Gripp syndrome (ORPHA:1272, frequent); Ayme-Gripp syndrome (OMIM:601088, occasional)
- MAGEL2 (MAGE family member L2): Prader-Willi syndrome (OMIM:176270, occasional)
- MAP3K7: cardiospondylocarpofacial syndrome (OMIM:157800, 5/6)
- MAPRE2 (microtubule associated protein RP/EB family member 2): skin creases, congenital symmetric circumferential, 2 (OMIM:616734, 2/4)
- MAU2: Cornelia de Lange syndrome 7 (OMIM:621570, 1/16)
- MCM7: Autosomal recessive primary microcephaly (ORPHA:2512, very frequent)
- MCPH1: Autosomal recessive primary microcephaly (ORPHA:2512, very frequent)
- MCTP2: Distal deletion 15q syndrome (ORPHA:1596, frequent)
- MDGA2: developmental and epileptic encephalopathy 122 (OMIM:621608, 5/8)
- MECP2: intellectual developmental disorder, X-linked, syndromic, Lubs type (OMIM:300260, 1/7)
- MED13L: Developmental delay-facial dysmorphism syndrome due to MED13L deficiency (ORPHA:369891, frequent); cardiac anomalies - developmental delay - facial dysmorphism syndrome (OMIM:616789)
- MEF2C: 5q14.3 microdeletion syndrome (ORPHA:228384, frequent); neurodevelopmental disorder with hypotonia, stereotypic hand movements, and impaired language (OMIM:613443, 3/6)
- MEGF8: MEGF8-related Carpenter syndrome (OMIM:614976, 4/10)
- MEIS2: cardiac malformation, cleft lip/palate, microcephaly, and digital anomalies (OMIM:600987, 1/1)
- METTL5: Autosomal recessive primary microcephaly (ORPHA:2512, very frequent)
